Organism: Mus musculus
Source: miEAA, GO Annotations indirect mature

microRNAs (3):
mmu-miR-17-5p, mmu-miR-1a-3p, mmu-miR-541-5p

microRNA set: protein import into mitochondrial intermembrane space (GO:0045041)
